# AUAAUAC

Organism: Homo sapiens
Source: miEAA, miRBase Seed family mature

microRNAs (1):
- hsa-miR-369-3p
